Organism: Bos taurus
Source: Gene Ontology annotations
Aspect: biological process
Evidence codes: IBA biological aspect of ancestor; IDA direct assay; IEA electronic annotation; ISS sequence or structural similarity

Genes annotated directly (7):
- TRIM65 (tripartite motif containing 65): involved in, IBA; IEA
- FLCN (folliculin): involved in, ISS; IEA
- UFL1 (UFM1 specific ligase 1): involved in, IDA PMID:30881595; IDA PMID:31721015; IEA
- TFEB (transcription factor EB): involved in, IBA; IEA
- TRIM21 (tripartite motif containing 21): involved in, ISS; IBA
- LRRK2 (leucine rich repeat kinase 2): involved in, IBA; IEA
- TMEM59 (transmembrane protein 59): involved in, ISS; IBA

Genes annotated directly: involved in, IBA (6):
- A0A3Q1LVG5
- GSK3A (glycogen synthase kinase 3 alpha)
- SVIP (small VCP interacting protein)
- NPRL3 (NPR3 like, GATOR1 complex subunit)
- LOC787679 (transmembrane protein 59-like)
- DEPDC5 (DEP domain containing 5, GATOR1 subcomplex subunit)

Genes annotated directly: involved in, IEA (37):
- TRIM23 (tripartite motif containing 23)
- PIM2 (Pim-2 proto-oncogene, serine/threonine kinase)
- SETD2 (SET domain containing 2, histone lysine methyltransferase)
- DCN (decorin)
- IFNG (interferon gamma)
- DAPK1 (death associated protein kinase 1)
- SH3BP4 (SH3 domain binding protein 4)
- SLC35D3 (solute carrier family 35 member D3)
- KAT5 (lysine acetyltransferase 5)
- CDK16 (cyclin dependent kinase 16)
- ATG13
- ZC3H12A (zinc finger CCCH-type containing 12A)
- TP53INP1 (tumor protein p53 inducible nuclear protein 1)
- TRIM8 (tripartite motif containing 8)
- RPGR (retinitis pigmentosa GTPase regulator)
- ATG101
- DEPTOR (DEP domain containing MTOR interacting protein)
- USP20 (ubiquitin specific peptidase 20)
- RAB37 (RAB37, member RAS oncogene family)
- UBR4 (ubiquitin protein ligase E3 component n-recognin 4)
- PRKD1 (protein kinase D1)
- GSK3B (glycogen synthase kinase 3 beta)
- AMBRA1
- STK11 (serine/threonine kinase 11)
- TBK1 (TANK binding kinase 1)
- ULK1
- NOD1 (nucleotide binding oligomerization domain containing 1)
- TRIM32 (tripartite motif containing 32)
- MTDH (metadherin)
- IRGQ (immunity related GTPase Q)
- TICAM1 (TIR domain containing adaptor molecule 1)
- FOXO3 (forkhead box O3)
- RNF152 (ring finger protein 152)
- RB1CC1 (RB1 inducible coiled-coil 1)
- ATG2A
- MID2 (midline 2)
- PIK3C2A (phosphatidylinositol-4-phosphate 3-kinase catalytic subunit type 2 alpha)

Genes annotated directly: involved in, ISS (4):
FOXO1, IFNB1, BECN1, ENDOG

Further genes annotated to more specific terms (45):
ADRB2, BAG3, CALCOCO2, CAMKK2, CDC37, CDK5RAP3, CHEK2, CSNK2A1, DDRGK1, DELE1, ELAPOR1, FBXO7, FYCO1, HDAC6, HK2, HSPB8, HTT, IL4, LARP1, LRSAM1, MUL1, NOD2, PAFAH1B2, PIP4K2A, PIP4K2B,
PIP4K2C, RAB3GAP1, RAB3GAP2, RNF31, RUFY4, SESN2, SESN3, SIRT1, SLC25A4, SLC25A5, SMCR8, SNX4, SNX7, STING1, TRIM13, TSC2, UBE2A, WAC, WDR24, WDR45

GO term: positive regulation of autophagy
Any process that activates, maintains or increases the rate of autophagy. Autophagy is the process in which cells digest parts of their own cytoplasm.
Identifier: GO:0010508
Parent terms: is a positive regulation of catabolic process; is a regulation of autophagy
Regulates: positively regulates autophagy
Child terms with annotated genes: positive regulation of macroautophagy (49); positive regulation of autophagy of mitochondrion (13)
